Compounds and their targets, DrugCentral
Organism: Chilo suppressalis

octopamine: TyR1 (H9TVJ1; pEC50 6.01; gpcr)
tyramine: TyR1 (H9TVJ1; pEC50 6.43; gpcr)
